GO term: chemosensory behavior
Species: Canis lupus familiaris
Database: Gene Ontology annotations
Description: Behavior that is dependent upon the sensation of chemicals.
Identifier: GO:0007635
Synonyms: behavioral response to chemical stimulus; behavioural response to chemical stimulus; chemosensory behaviour
Parent terms: is a behavior; part of response to chemical
Child terms with annotated genes: olfactory behavior (3); behavioral response to chemical pain (1)
Aspect: biological process
Evidence codes: IBA biological aspect of ancestor; IEA electronic annotation

Genes annotated directly (3):
- A0A8I3MY88: involved in, IBA; IEA
- LOC119878376 (trace amine-associated receptor 4): involved in, IBA; IEA
- SCN11A (sodium voltage-gated channel alpha subunit 11): involved in, IEA

Further genes annotated to more specific terms (3):
SHANK1, CFAP69, ADCY3
